histone H4K20me3 reader activity
Rattus norvegicus, Gene Ontology annotations

A histone reader that recognizes a histone H4 trimethylated at lysine 20.

Identifier: GO:1990889
Parent terms: is a histone H4 reader activity
Aspect: molecular function
Evidence codes: ISO sequence orthology

Genes annotated directly (1):
- Pwp1 (PWP1 homolog, endonuclein): enables, ISO
